B cell differentiation
Homo sapiens, miEAA, miRPathDB GO Biological process mature

microRNAs (22):
- hsa-miR-106a-5p
- hsa-miR-125a-5p
- hsa-miR-126-3p
- hsa-miR-127-3p
- hsa-miR-133a-3p
- hsa-miR-15a-5p
- hsa-miR-181a-5p
- hsa-miR-181b-5p
- hsa-miR-181c-5p
- hsa-miR-181d-5p
- hsa-miR-182-5p
- hsa-miR-18a-5p
- hsa-miR-205-5p
- hsa-miR-218-5p
- hsa-miR-223-3p
- hsa-miR-23b-3p
- hsa-miR-27a-5p
- hsa-miR-34a-5p
- hsa-miR-429
- hsa-miR-6887-5p
- hsa-miR-9-3p
- hsa-miR-9-5p
